BERBERRUBINE
Homo sapiens, DGIdb

Targets (4):
- ABCC8 (ATP binding cassette subfamily C member 8): DTC
- KCNJ11 (potassium inwardly rectifying channel subfamily J member 11): DTC
- RAPGEF4 (Rap guanine nucleotide exchange factor 4): DTC
- WRN (WRN RecQ like helicase): DTC
